D-cysteine desulfhydrase activity
Aspergillus nidulans FGSC A4, Gene Ontology annotations

Catalysis of the reaction: D-cysteine + H2O = hydrogen sulfide + pyruvate + NH4+ + H+.

Identifier: GO:0019148
Parent terms: is a carbon-sulfur lyase activity
Aspect: molecular function
Evidence codes: IBA biological aspect of ancestor

Genes annotated directly (1):
- ANIA_08899 (putative 1-aminocyclopropane-1-carboxylate deaminase): enables, IBA
